GPR157
Homo sapiens, miEAA, NPInter mature

microRNAs (2):
hsa-miR-16-1-3p, hsa-miR-25-3p
